# SUMO ligase complex

Organism: Rattus norvegicus
Source: Gene Ontology annotations
Aspect: cellular component
Evidence codes: IEA electronic annotation; ISO sequence orthology

A protein ligase complex that enables protein sumoylation. Consists of a SUMO-protein transferase and other proteins that may confer substrate specificity of the complex.

Genes annotated directly (1):
- Ranbp2 (RAN binding protein 2): part of, IEA; ISO

Genes annotated directly: part of, ISO (5):
- Hmga1 (high mobility group AT-hook 1)
- LOC120095693 (small ubiquitin-related modifier 2-like)
- Pparg (peroxisome proliferator-activated receptor gamma)
- Rangap1 (RAN GTPase activating protein 1)
- Ube2i (ubiquitin-conjugating enzyme E2I)

Further genes annotated to more specific terms (7):
Nsmce1, Eid3, Nsmce3, Smc5, Nsmce4a, Smc6, Nsmce2

Identifier: GO:0106068
Synonyms: SUMO transferase complex; SUMO-protein ligase complex; Sumoylation complex
Parent terms: is a transferase complex
Child terms with annotated genes: Smc5-Smc6 complex (7)
